Organism: Homo sapiens
Source: Enrichr library Orphanet Augmented 2021
Set type: genes associated with a disease
Resource: http://www.orphadata.org/

Genes (101):
ABCE1 ACTL6A ADSL ALG8 BRIX1 C1QBP CCT2 CCT3 CCT4 CCT5 CCT6A CCT8 CDC23 CENPH CHCHD3 CLNS1A CPSF3 CSE1L DARS2 DCAF13 DCUN1D5 DLAT DNAAF2 DSCC1 FARSB
G3BP1 GART GEMIN5 GMNN HSPA9 HSPD1 IARS1 IARS2 ILF2 INTS13 IPO5 LARS1 LIN9 LRPPRC MAD2L1 MIS18A MRPL19 MRPL3 MRPL39 MRPS27 MRPS35 MRPS9 MSH2 NAE1 NARS2
NDC1 NOL11 NPM1 NUDCD1 NUDT15 NUP160 NUP35 OIP5 OLA1 ORC5 PAICS PDCD2L POLR1B PPAT PPIL1 PRIM1 PRMT3 PSMD14 PUS7 RAD54B RAN RFC3 RFC4 RFC5 RPF2
RPP40 SAAL1 SET SUV39H2 TARS1 TFAM TFB2M TIPIN TMEM97 TRMT61B TRUB1 TSN TSR1 TTC27 UBA2 UBE2T UNG URB2 WDHD1 WDR12 WDR3 WDR43 XRCC5 XRCC6 YARS2
YEATS4

Gene list: Combined oxidative phosphorylation defect type 24 ORPHA:444458
